Organism: Candidozyma auris
Source: Gene Ontology annotations
Aspect: biological process
Evidence codes: IEA electronic annotation

Genes annotated directly (3):
- B9J08_003398: acts upstream of or within, IEA
- B9J08_004258: acts upstream of or within, IEA
- CJI97_003140: acts upstream of or within, IEA

Further genes annotated to more specific terms (37):
B9J08_000074, B9J08_000130, B9J08_000153, B9J08_000499, B9J08_000628, B9J08_001009, B9J08_001130, B9J08_001230, B9J08_001297, B9J08_001348, B9J08_001654, B9J08_001868, B9J08_001890, B9J08_002064, B9J08_002072, B9J08_002403, B9J08_002497, B9J08_002503, B9J08_002521, B9J08_002720, B9J08_002876, B9J08_003034, B9J08_003207, B9J08_003220, B9J08_003368,
B9J08_003387, B9J08_003424, B9J08_003856, B9J08_004086, B9J08_004910, B9J08_004934, B9J08_004970, B9J08_005042, B9J08_005130, B9J08_005144, B9J08_005347, HRR25

GO term: chromosome segregation
The process in which genetic material, in the form of chromosomes, is organized into specific structures and then physically separated and apportioned to two or more sets. In eukaryotes, chromosome segregation begins with the condensation of chromosomes, includes chromosome separation, and ends when chromosomes have completed movement to the spindle poles.
Identifier: GO:0007059
Synonyms: chromosome division
Parent terms: is a cell cycle process
Child terms with annotated genes: spindle assembly (8); chromosome separation (2); nuclear chromosome segregation (37)
